MYL2
Homo sapiens, Harmonizome dataset Pathway Commons Protein-Protein Interactions

myosin, light chain 2, regulatory, cardiac, slow. Thus gene encodes the regulatory light chain associated with cardiac myosin beta (or slow) heavy chain. Ca+ triggers the phosphorylation of regulatory light chain that in turn triggers contraction. Mutations in this gene are associated with mid-left ventricular chamber type hypertrophic cardiomyopathy. [provided by RefSeq, Jul 2008] (NCBI Entrez Gene Database, 4633)

Link: http://www.ncbi.nlm.nih.gov/gene/4633
Set type: interacting protein
Association: protein-protein associations from low-throughput or high-throughput protein-protein interaction data
Measurement: association by data aggregation

Genes (82):
CATSPERD, CNGB1, CACNB4, HTR3B, TRPV3, ITPR2, TRPC7, TPCN2, ATP2B2, MYOC, CNGA1, TRPV4, CATSPER1, ROCK2, PPP1R12C, CACNB2, TRPV6, TRPC1, ATP2B4, TRIM63, CACNA2D2, RYR1, HTR3C, TRPM2, TRDN,
RYR3, PPP1R12A, TRPV1, CACNA2D3, TRPC5, CLIC2, CACNG4, ROCK1, PAK2, NHP2, TRPM6, ATP2B1, LRSAM1, ORAI1, TRPC3, SRI, TRPM7, CATSPER4, TRPC6, CATSPERB, TPCN1, CATSPERG, TRPM3, ITPR1, STIM1,
CDC42BPA, CACNB3, CACNB1, TRPA1, TRPM1, HTR3A, CACNA1B, CATSPER2, FKBP1B, TRIM55, CACNG2, CACNA1C, CACNA1E, TRPM8, MCOLN2, ATP2B3, CATSPER3, USP6, CIT, MCOLN3, GJB5, CACNA1D, ITPR3, MCOLN1, TRPV5,
CACNA1A, RYR2, TRPV2, P2RX1, TRPC4AP, TRPC4, HTR3D
